CIITA
Homo sapiens, Enrichr library Transcription Factor PPIs

Set type: proteins that physically interact with the named protein or belong to its complex

Genes (41):
GSK3B, HOXA2, RFXANK, MAPK1, SSBP3, HDAC4, PRKACA, CDK1, MAPK3, HDAC5, GMEB1, CEBPB, PSMC5, HDAC2, GTF2B, KAT2B, SMARCA4, NFYB, SIN3B, HDAC1, NFYC, TCF3, RFXAP, CDC42BPA, EWSR1,
CREB1, TAF9, ZXDA, STAT1, ZXDC, SSBP4, TAF6, PSMC2, NFYA, PRKACB, NCOA1, XPO1, CITED4, NFE2, PRKDC, PSMC3
